Curated Gene Ontology annotations of one organism
Evidence codes: IDA direct assay

UDP-glucosyltransferase activity (molecular function, GO:0035251)
- gtf3 (Glucosyltransferase 3): enables, IDA PMID:25404702

Organism: Streptococcus agalactiae COH1
